NCOR1 (Homo sapiens): relations recorded in curated interaction databases

NCOR1 interacts with ACTN2 (BIND/HPRD) [PMID 15604093]; AKAP8 (IntAct) [PMID 16980585]; ALG13 (BioGRID) [PMID 29395067]; APOA1 (BIND) [PMID 15829968]; AR (IntAct/BioGRID/HPRD) [PMID 11971970, 12089345, 14593076, 15256534, 15598662, 16469706 and 9 more]; ARHGEF39 (BIND) [PMID 15729358]; ARID4A (BioGRID) [PMID 35831314]; ARL16 (BioGRID) [PMID 35844135]; ASF1A (BioGRID) [PMID 34079125]; ASIC2 (BIND) [PMID 15531890, 15788656]; ATM (BIND) [PMID 15829968]; ATXN1 (IntAct/BioGRID/HPRD) [PMID 16713569]; ATXN1L (BioGRID) [PMID 16121196]; ATXN3 (BioGRID) [PMID 17079677]; AURKB (BIND) [PMID 15531890, 15788656]; B4GALT2 (BioGRID) [PMID 33961781]; BACH1 (BioGRID) [PMID 19011633]; BACH2 (BioGRID) [PMID 33961781]; BAG1 (IntAct) [PMID 19595997]; BAG2 (BioGRID) [PMID 33961781]; BAZ1A (BioGRID) [PMID 17519354]; BCL6 (DIP/BioGRID/HPRD) [PMID 9824158, 10898795, 11865059, 15454082, 16147992]; BCOR (BioGRID) [PMID 33722704]; BIRC2 (BIND) [PMID 15829968]; BIRC3 (BIND) [PMID 15829968].
NCOR1 interacts with BIRC5 (BIND) [PMID 15531890, 15788656]; BPTF (BioGRID) [PMID 22939629]; BRD4 (BioGRID) [PMID 32416067]; C1D (BioGRID/HPRD) [PMID 9405624]; C6orf141 (IntAct/BioGRID) [PMID 28514442, 33961781]; C9orf78 (BioGRID) [PMID 35241646]; CACFD1 (BIND) [PMID 15729358]; CACNB3 (BIND) [PMID 15531890]; CBFA2T2 (BioGRID/HPRD) [PMID 10675041, 16227606]; CBFA2T3 (BioGRID) [PMID 11533236, 18586123]; CBFB (BioGRID) [PMID 31253590]; CBX3 (DIP/BioGRID) [PMID 17468742, 34079125, 36129980]; CBX5 (BioGRID) [PMID 36129980]; CCL2 (BIND) [PMID 15531890, 15788656]; CCL27 (BIND) [PMID 15729358]; CCND1 (BIND/BioGRID) [PMID 15829968, 35831314]; CCND2 (BIND) [PMID 15531890]; CCNF (BioGRID) [PMID 33729478]; CD82 (BIND) [PMID 15829968]; CDC14B (BIND) [PMID 15729358]; CDC16 (IntAct/BioGRID) [PMID 28514442, 33961781]; CDC27 (BIND) [PMID 15531890, 15788656]; CDC5L (IntAct) [PMID 20467437]; CDC6 (BIND) [PMID 15531890, 15788656]; CDCA3 (BIND) [PMID 15531890].
NCOR1 interacts with CDK4 (BIND) [PMID 15531890]; CDK5RAP2 (IntAct) [PMID 35709258]; CDK9 (HPRD) [PMID 17255935]; CDKN1A (BioGRID) [PMID 21088000]; CDKN1B (BIND) [PMID 15531890]; CDKN2A (BIND) [PMID 15729358]; CEBPB (BioGRID) [PMID 15870285]; CEL (BIND) [PMID 15729358]; CEP43 (IntAct/BioGRID) [PMID 26638075]; CEP63 (IntAct) [PMID 31413325]; CHD1 (BioGRID/HPRD) [PMID 12890497]; CHUK (BioGRID) [PMID 17630505]; CKS2 (BIND) [PMID 15729358]; CLK1 (BioGRID) [PMID 12890497]; CNOT2 (BioGRID) [PMID 16712523]; COPS2 (BioGRID) [PMID 10877839]; COPZ2 (BIND) [PMID 15531890, 15788656]; CORO2A (BioGRID/HPRD) [PMID 12628926, 14527417, 21331046]; CPSF1 (BioGRID) [PMID 29395067]; CRAT (BIND) [PMID 15729358]; CREB1 (BioGRID) [PMID 24315104]; CREBBP (BioGRID) [PMID 17073437]; CSNK2A1 (BioGRID) [PMID 22675025]; CSTF3 (BIND) [PMID 15829968]; CTSD (BIND) [PMID 15829968].
NCOR1 interacts with CUL4B (BioGRID) [PMID 34026424]; CXADR (BioGRID) [PMID 15572376]; DACH1 (IntAct/BioGRID/HPRD) [PMID 14525983, 17182846]; DAPK1 (BIND) [PMID 15729358]; DCC (BIND) [PMID 15494732, 15494733]; DCN (BIND) [PMID 15531890]; DDB2 (BIND) [PMID 15829968]; DDX11 (BIND) [PMID 15531890]; DDX20 (HPRD) [PMID 12007404]; DGKG (BioGRID) [PMID 33961781]; DHX30 (HPRD) [PMID 17255935]; DHX8 (BIND) [PMID 15531890, 15788656]; DLG2 (BIND) [PMID 15829968]; DNM2 (BIND) [PMID 15895076]; DNMT1 (BioGRID) [PMID 30463901]; DOLK (BIND) [PMID 15729358]; DOLPP1 (BIND) [PMID 15729358]; DTX2 (BioGRID) [PMID 35198878]; DZIP3 (BioGRID) [PMID 18206970]; E2F4 (BioGRID) [PMID 35253629]; E2F6 (DIP) [PMID 17468742]; EGFR (BIND) [PMID 11359909]; EGLN3 (IntAct/BioGRID) [PMID 26972000]; EHD1 (BIND) [PMID 15829968]; EHMT2 (DIP) [PMID 17468742].
NCOR1 interacts with EMD (BioGRID) [PMID 17620012]; EN1 (IntAct/BioGRID) [PMID 35140242]; ENO1 (IntAct/BioGRID) [PMID 23414517]; ENO2 (BIND) [PMID 15531890]; EP300 (BioGRID) [PMID 17073437]; ERBB2 (BIND) [PMID 15531890, 15788656]; ERBB4 (BioGRID) [PMID 17018285]; ERC1 (BIND) [PMID 15531890]; ERG (IntAct/BioGRID) [PMID 35140242]; ESR1 (BIND/IntAct/BioGRID/HPRD) [PMID 12145334, 12738788, 16469706, 17400812, 21182203, 24051437]; ESR2 (BioGRID/HPRD) [PMID 12904255, 29509190]; ETS1 (BIND/BioGRID/HPRD) [PMID 15788656]; ETS2 (BIND/BioGRID/HPRD) [PMID 15788656]; ETV6 (BioGRID) [PMID 11001911, 11439334]; EWSR1 (BioGRID) [PMID 24999758]; EXOSC1 (IntAct/BioGRID) [PMID 26496610]; EYA2 (IntAct/BioGRID) [PMID 27880917]; FBXO22 (BioGRID) [PMID 33706682]; FEV (IntAct/BioGRID) [PMID 35140242]; FGF4 (BIND) [PMID 15829968]; FHIP1B (IntAct) [PMID 34882091]; FHL2 (BioGRID) [PMID 33961781]; FLI1 (BIND) [PMID 15829968]; FLRT1 (BIND) [PMID 15829968]; FMR1 (IntAct) [PMID 31413325].
NCOR1 interacts with FOSL1 (BIND) [PMID 15829968]; FOXC1 (BioGRID) [PMID 34551306]; FOXK1 (IntAct/BioGRID) [PMID 25609649]; FOXK2 (IntAct/BioGRID) [PMID 25609649, 27773593]; FOXL1 (IntAct/BioGRID) [PMID 35140242]; FTH1 (BIND) [PMID 15604093]; GABARAP (IntAct) [PMID 37219487]; GABARAPL1 (IntAct) [PMID 37219487]; GABARAPL2 (IntAct) [PMID 37219487]; GADD45G (BIND) [PMID 15729358]; GAL (BIND) [PMID 15829968]; GAPDH (BIND) [PMID 15531890]; GATA2 (IntAct/BioGRID) [PMID 35140242]; GATA3 (IntAct/BioGRID) [PMID 35140242]; GATA4 (BioGRID) [PMID 35182466]; GBGT1 (BIND) [PMID 15729358]; GCM1 (IntAct/BioGRID) [PMID 35140242]; GGNBP2 (BIND) [PMID 15531890, 15788656]; GJB1 (BIND) [PMID 15531890]; GLRA1 (BioGRID) [PMID 15016838]; GOLGA2 (IntAct/BioGRID) [PMID 29568061, 34079125]; GPS2 (BIND/IntAct/BioGRID/HPRD) [PMID 11931768, 12628926, 14527417, 26186194, 28514442, 33961781]; GRB2 (BIND) [PMID 7597091, 9374537]; GSG1 (BIND) [PMID 15531890]; GSTP1 (BIND) [PMID 15829968].
NCOR1 interacts with GTF2B (BioGRID) [PMID 9611234]; GTF2H1 (BIND) [PMID 15829968]; GUSBP5 (BioGRID) [PMID 33961781]; H1-3 (BioGRID) [PMID 35831314]; H3-3A (HPRD) [PMID 16917504]; H3-3B (HPRD) [PMID 16917504]; H3C1 (BioGRID) [PMID 12840002]; H3C10 (BioGRID) [PMID 12840002]; H3C11 (BioGRID) [PMID 12840002]; H3C12 (BioGRID) [PMID 12840002]; H3C2 (BioGRID) [PMID 12840002]; H3C3 (BioGRID) [PMID 12840002]; H3C4 (BioGRID) [PMID 12840002]; H3C6 (BioGRID) [PMID 12840002]; H3C7 (BioGRID) [PMID 12840002]; H3C8 (BioGRID) [PMID 12840002]; H4C1 (BioGRID) [PMID 15832170, 30804502]; H4C11 (BioGRID) [PMID 15832170, 30804502]; H4C12 (BioGRID) [PMID 15832170, 30804502]; H4C13 (BioGRID) [PMID 15832170, 30804502]; H4C14 (BioGRID) [PMID 15832170, 30804502]; H4C15 (BioGRID) [PMID 15832170, 30804502]; H4C16 (BioGRID) [PMID 15832170, 30804502]; H4C2 (BioGRID) [PMID 15832170, 30804502]; H4C3 (BioGRID) [PMID 15832170, 30804502].
NCOR1 interacts with H4C4 (BioGRID) [PMID 15832170, 30804502]; H4C5 (BioGRID) [PMID 15832170, 30804502]; H4C6 (BioGRID) [PMID 15832170, 30804502]; H4C8 (BioGRID) [PMID 15832170, 30804502]; H4C9 (BioGRID) [PMID 15832170, 30804502]; HBB (BIND) [PMID 15829968]; HBE1 (BIND) [PMID 15829968]; HCFC1 (BioGRID) [PMID 30463901]; HDAC1 (DIP/BioGRID/HPRD) [PMID 17255935, 17468742, 30463901, 35831314, 35896951]; HDAC2 (DIP/BioGRID) [PMID 17468742, 35831314]; HDAC3 (BIND/IntAct/DIP/BioGRID/HPRD) [PMID 10860984, 10944117, 11013263, 11466315, 11804585, 11931768 and 15 more]; HDAC4 (IntAct/DIP/BioGRID) [PMID 10640275, 10860984, 11804585, 17956988, 23752268, 27684187 and 1 more]; HDAC5 (IntAct/BioGRID/HPRD) [PMID 10640275, 10860984, 11931768, 21081666, 23752268]; HDAC7 (BIND/IntAct/BioGRID) [PMID 11466315, 15531890, 23752268]; HDAC9 (IntAct/BioGRID/HPRD) [PMID 12590135]; HDGF (BioGRID) [PMID 35831314]; HESX1 (BioGRID/HPRD) [PMID 9751061, 11748154]; HEY2 (BioGRID/HPRD) [PMID 11486045, 19995916]; HK1 (IntAct) [PMID 26120082]; HMGXB4 (BioGRID) [PMID 22939629]; HNF1B (IntAct/BioGRID) [PMID 35140242]; HNF4A (BIND/IntAct/BioGRID) [PMID 14988562, 35140242]; HNRNPLL (IntAct/BioGRID) [PMID 28514442, 33961781]; HOOK1 (IntAct) [PMID 32814053]; HOXC10 (BIND) [PMID 15531890].
NCOR1 interacts with HOXC8 (BIND) [PMID 15531890]; HOXD10 (BIND) [PMID 11359909]; HSCB (IntAct) [PMID 24606901]; HSDL2 (BIND) [PMID 15729358]; HSPA1A (BioGRID) [PMID 33961781]; HSPA1B (BioGRID) [PMID 33961781]; HSPA4 (BioGRID) [PMID 14527417]; HSPA7 (BioGRID) [PMID 33961781]; HTT (BIND/IntAct/BioGRID/HPRD) [PMID 10441327, 17500595]; IER5L (BIND) [PMID 15729358]; IFNW1 (BIND) [PMID 15729358]; IGF2 (BIND) [PMID 15829968]; IGF2-AS (BIND) [PMID 15829968]; IGFBP6 (BIND) [PMID 15531890]; IL17RA (IntAct/BioGRID) [PMID 28514442]; INSYN1 (BioGRID) [PMID 33961781]; IPO8 (BIND) [PMID 15531890]; IRF2BP2 (BioGRID) [PMID 26593974]; IRF5 (BioGRID) [PMID 20935208]; ITGAV (BioGRID) [PMID 23640055]; ITGB1 (BIND) [PMID 11927607]; ITGB3 (BIND) [PMID 11927607]; ITGB5 (BIND) [PMID 11927607]; JUN (BioGRID) [PMID 17440114]; KCNJ12 (BIND) [PMID 15531890, 15788656].
NCOR1 interacts with KDM1A (BioGRID) [PMID 30463901]; KDM4A (BioGRID) [PMID 14527417, 16024779]; KDM4B (BioGRID) [PMID 33706682]; KDM5B (BioGRID) [PMID 17373667]; KDM5C (IntAct/DIP/BioGRID) [PMID 17468742]; KIF11 (BioGRID) [PMID 14527417, 35831314]; KIF18A (IntAct/BioGRID) [PMID 26496610]; KIF5B (IntAct/BioGRID) [PMID 26496610]; KLF15 (IntAct/BioGRID) [PMID 35140242]; KLF3 (IntAct/BioGRID) [PMID 35140242]; KLF5 (IntAct/BioGRID) [PMID 18500350, 35140242]; KPNA1 (IntAct/BioGRID) [PMID 26496610]; KPNA4 (IntAct) [PMID 35044719]; KRT6B (BIND) [PMID 15531890]; KRT8 (BIND) [PMID 15531890]; L3MBTL1 (DIP) [PMID 17468742]; LHX2 (IntAct/BioGRID) [PMID 35140242]; LHX3 (IntAct/BioGRID) [PMID 35140242]; LHX4 (IntAct/BioGRID) [PMID 35140242]; LIN54 (IntAct) [PMID 17531812]; LINC02913 (BIND) [PMID 15729358]; LMO1 (BIND) [PMID 15829968]; MAP1LC3A (IntAct) [PMID 37219487]; MAP1LC3B (IntAct) [PMID 37219487]; MAP1LC3C (IntAct) [PMID 37219487].
NCOR1 interacts with MARS1 (BIND) [PMID 15531890]; MATR3 (BioGRID) [PMID 29884807]; MAX (DIP) [PMID 17468742]; MDM2 (BIND) [PMID 15531890]; MECP2 (BioGRID/HPRD) [PMID 11441023, 28348241]; MED13 (BIND) [PMID 15531890, 15788656]; MELK (BIND) [PMID 15729358]; MEN1 (BIND/BioGRID) [PMID 15829968, 35850772]; METAP2 (BIND) [PMID 15531890]; MGA (DIP) [PMID 17468742]; MGAT2 (BIND) [PMID 15729358]; MIER1 (BioGRID) [PMID 35831314]; MIF (BioGRID) [PMID 35271311]; MIGA2 (BIND) [PMID 15729358]; MMP1 (BIND) [PMID 15829968]; MRPL23 (BIND) [PMID 15829968]; MTAP (BIND) [PMID 15729358]; MYB (IntAct/BioGRID) [PMID 14761981, 20195357]; MYBBP1A (HPRD) [PMID 17255935]; MYBL2 (HPRD) [PMID 11997503]; MYC (IntAct) [PMID 21150319]; MYOD1 (IntAct/BioGRID) [PMID 10406466, 35140242]; NAA35 (BIND) [PMID 15729358]; NAB2 (BIND) [PMID 15531890]; NBEAL2 (IntAct) [PMID 29187380].
NCOR1 interacts with NBR1 (BioGRID) [PMID 33545068]; NBR2 (BIND) [PMID 15531890, 15788656]; NCAM1 (BIND) [PMID 15829968]; NCAPH2 (IntAct/BioGRID) [PMID 28514442]; NCOA1 (BioGRID) [PMID 12569182]; NCOA3 (BioGRID) [PMID 12089344]; NCOR2 (BIND/IntAct/BioGRID/HPRD) [PMID 10944117, 11013263, 11931768, 15531890, 16033423, 35044719 and 1 more]; NDUFB6 (BIND) [PMID 15729358]; NEK8 (BIND) [PMID 15531890, 15788656]; NELFE (BIND/IntAct/BioGRID/HPRD) [PMID 14667819]; NEO1 (BIND) [PMID 15494733]; NFE2L2 (BioGRID) [PMID 15870285]; NFIA (IntAct/BioGRID) [PMID 35140242]; NFIB (IntAct/BioGRID) [PMID 35140242]; NFIC (IntAct/BioGRID) [PMID 35140242]; NFIL3 (BIND) [PMID 15729358]; NFIX (IntAct/BioGRID) [PMID 35140242]; NFKB1 (BioGRID) [PMID 12150997]; NFKBIA (BioGRID) [PMID 15536134]; NINL (IntAct/BioGRID) [PMID 26638075, 28718761]; NPM1 (BioGRID) [PMID 7566114, 9121466, 9486655, 9531570, 10336495, 10882117 and 6 more]; NR1D1 (BIND/IntAct/DIP/BioGRID/HPRD) [PMID 8948627, 15604093, 20581824]; NR1D2 (BioGRID/HPRD) [PMID 8948627, 9611234]; NR1H2 (BIND/IntAct/BioGRID/HPRD) [PMID 12663743, 15604093, 26120082]; NR1H3 (BIND/IntAct/BioGRID/HPRD) [PMID 12663743, 15604093, 26120082, 33961781].
NCOR1 interacts with NR1H4 (BioGRID) [PMID 18978041]; NR1I2 (BioGRID) [PMID 18978041]; NR2C1 (BioGRID) [PMID 30463901]; NR2C2 (BioGRID) [PMID 30463901]; NR2E3 (HPRD) [PMID 17255935]; NR3C1 (BioGRID/HPRD) [PMID 12011091, 12569182, 15016838, 15870285, 28611094, 31182584]; NR6A1 (HPRD) [PMID 10940306]; NRDC (BioGRID) [PMID 22294699]; NTS (BIND) [PMID 15531890]; NUP35 (BioGRID) [PMID 32344865]; NUP43 (BioGRID) [PMID 26912792, 37689310]; NUP50 (BioGRID) [PMID 34079125]; NUP98 (BIND) [PMID 15829968]; OLFM2 (IntAct/BioGRID) [PMID 28514442]; OLFM4 (HPRD) [PMID 18206970]; OVOL2 (BioGRID) [PMID 35896951]; PAPPA (BIND) [PMID 15729358]; PARN (BioGRID) [PMID 29395067]; PAX6 (IntAct/BioGRID) [PMID 35140242]; PAX7 (IntAct/BioGRID) [PMID 35140242]; PAX8 (IntAct/BioGRID) [PMID 35140242]; PAX9 (IntAct/BioGRID) [PMID 35140242]; PC (BIND) [PMID 15829968]; PDCD2 (BioGRID/HPRD) [PMID 12149646]; PFDN5 (BIND) [PMID 15531890].
NCOR1 interacts with PFKFB1 (IntAct) [PMID 26120082]; PGR (BioGRID) [PMID 19147702]; PHB1 (BioGRID/HPRD) [PMID 12466959]; PHB2 (BioGRID) [PMID 24051437]; PIAS1 (BioGRID) [PMID 16421255]; PIK3R5 (BIND) [PMID 15531890, 15788656]; PIP5K1B (BIND) [PMID 15729358]; PKD1 (BIND) [PMID 11113628]; PLAA (BIND) [PMID 15729358]; PLEKHA4 (BioGRID) [PMID 31091453]; PLEKHB1 (BIND) [PMID 15829968]; PML (BioGRID/HPRD) [PMID 7566114, 9121466, 9486655, 9531570, 10336495, 10882117 and 8 more]; POU1F1 (BioGRID) [PMID 9751061, 16030140]; PPARA (IntAct/BioGRID/HPRD) [PMID 10336495, 11903058, 15870285, 18292238, 19955185, 21775429]; PPARD (IntAct/BioGRID/HPRD) [PMID 11867749, 11903058, 15001550, 21775429]; PPARG (BIND/IntAct/BioGRID/HPRD) [PMID 10339548, 11877444, 11903058, 15604093, 15681609, 16127449 and 8 more]; PPIA (IntAct) [PMID 32814053]; PPP1CA (BioGRID) [PMID 12410313]; PPP1CB (BioGRID) [PMID 12410313]; PPP1CC (BioGRID) [PMID 12410313]; PPP4R1L (BioGRID) [PMID 33961781]; PRAM1 (BioGRID) [PMID 16730330]; PRCP (BIND) [PMID 15829968]; PRDM1 (IntAct/BioGRID) [PMID 35140242]; PRKN (BioGRID) [PMID 35256949].
NCOR1 interacts with PRNP (BioGRID) [PMID 36543142]; PSMD5 (BIND) [PMID 15729358]; PTBP3 (IntAct) [PMID 22575643]; PTMA (BioGRID/HPRD) [PMID 12634383]; PTOV1 (BioGRID) [PMID 24684754]; PTPA (BIND) [PMID 15729358]; PTPRD (BIND) [PMID 15729358]; PXN (BIND) [PMID 11113628]; PYGM (BIND) [PMID 15829968]; QPRT (BioGRID) [PMID 26186194]; RAB34 (BIND) [PMID 15531890, 15788656]; RAB5A (IntAct/BioGRID) [PMID 26496610]; RARA (BIND/IntAct/DIP/BioGRID/HPRD) [PMID 7566114, 9121466, 9486655, 9531570, 10336495, 10882117 and 11 more]; RARG (BioGRID) [PMID 10336495]; RASAL1 (BIND) [PMID 15531890]; RASGRP2 (BIND) [PMID 15829968]; RBBP4 (BioGRID/HPRD) [PMID 17255935, 22939629]; RBBP7 (HPRD) [PMID 17255935]; RBL1 (BIND/HPRD) [PMID 15829968, 17255935]; RBPJ (HPRD) [PMID 9694793, 19165418]; RCOR1 (BioGRID) [PMID 35831314]; RELA (BIND) [PMID 15829968]; REST (IntAct/DIP/BioGRID) [PMID 17468742]; RFPL4B (BioGRID) [PMID 26186194]; RIC1 (BIND) [PMID 15729358].
NCOR1 interacts with RING1 (DIP) [PMID 17468742]; RNF2 (DIP) [PMID 17468742]; RRM1 (BIND) [PMID 15829968]; RUFY1 (BioGRID) [PMID 36282215]; RUNX1 (IntAct/BioGRID) [PMID 10882117, 17560331]; RUNX1T1 (BIND/IntAct/DIP/BioGRID/HPRD) [PMID 9819405, 10882117, 11113190, 11533236, 15109542, 15333839 and 4 more]; RXRA (BioGRID) [PMID 11124027, 11903058, 15116119]; S100A3 (BioGRID) [PMID 30532072]; SAFB (BioGRID) [PMID 16195251, 21527249]; SAFB2 (BioGRID) [PMID 16195251]; SAP30 (BioGRID/HPRD) [PMID 9702189, 11013263, 35831314]; SEPTIN5 (IntAct) [PMID 32814053]; SF1 (BIND) [PMID 15829968]; SF3A1 (IntAct/BioGRID/HPRD) [PMID 11013263, 35831314]; SF3B3 (IntAct/BioGRID/HPRD) [PMID 11013263, 35831314]; SGO1 (IntAct/BioGRID) [PMID 26496610]; SIAH1 (IntAct) [PMID 32814053]; SIAH2 (IntAct) [PMID 23518348]; SIN3A (BioGRID/HPRD) [PMID 11430826, 17210713, 17255935, 35831314]; SIRT1 (BIND/IntAct/BioGRID) [PMID 15175761, 18829436]; SKI (IntAct/BioGRID/HPRD) [PMID 10049357, 11430826, 12764135, 14525983, 19032343]; SKIL (BIND/IntAct/BioGRID/HPRD) [PMID 10049357, 12764135, 15231748]; SLC1A2 (BIND) [PMID 15829968]; SLC25A19 (BIND) [PMID 15531890, 15788656]; SLC3A2 (BIND) [PMID 15829968].
NCOR1 interacts with SLC6A5 (BIND) [PMID 15829968]; SMAD4 (BioGRID) [PMID 12764135]; SMARCA2 (BioGRID) [PMID 22939629]; SMARCA4 (IntAct/BioGRID/HPRD) [PMID 11013263, 35831314]; SMARCA5 (HPRD) [PMID 16917504]; SMARCB1 (IntAct/BioGRID/HPRD) [PMID 11013263, 35831314]; SMARCC1 (IntAct/BioGRID/HPRD) [PMID 11013263, 35831314]; SMARCC2 (IntAct/BioGRID/HPRD) [PMID 11013263, 35831314]; SMARCD1 (BioGRID) [PMID 22939629]; SMARCE1 (BioGRID) [PMID 22939629]; SMG7 (BioGRID) [PMID 29395067]; SNRNP40 (BioGRID) [PMID 37689310]; SNRPF (BIND) [PMID 15531890]; SNW1 (IntAct/BioGRID) [PMID 14985122, 20467437]; SOAT2 (BIND) [PMID 15531890]; SOX10 (IntAct/BioGRID) [PMID 35140242]; SOX17 (IntAct/BioGRID) [PMID 35140242]; SOX2 (IntAct/BioGRID) [PMID 21532573, 23667531, 28794006, 35140242]; SOX5 (IntAct/BioGRID) [PMID 35140242]; SOX6 (IntAct/BioGRID) [PMID 35140242]; SP1 (BIND/BioGRID/HPRD) [PMID 15531890, 15878880, 35831314]; SP7 (IntAct/BioGRID) [PMID 35140242]; SPEN (BioGRID/HPRD) [PMID 11331609, 12897056, 35831314]; SPI1 (BIND) [PMID 15829968]; SQSTM1 (BioGRID) [PMID 14702098].
NCOR1 interacts with SRC (BIND) [PMID 7515480, 11278488]; SRCAP (IntAct/BioGRID) [PMID 11013263, 35831314]; SREBF1 (BIND) [PMID 15531890, 15788656]; SSRP1 (BioGRID) [PMID 35271311]; STXBP1 (IntAct) [PMID 32814053]; SUMO2 (BioGRID) [PMID 32786267]; SUPT5H (BioGRID) [PMID 29395067]; SYK (BIND) [PMID 15729358]; SYNE3 (BioGRID) [PMID 34079125]; SYT8 (BIND) [PMID 15829968]; TAB2 (BioGRID) [PMID 12150997, 16469706]; TAF6 (BioGRID) [PMID 9611234]; TAF9 (BioGRID) [PMID 9611234]; TAOK1 (BIND) [PMID 15531890, 15788656]; TBC1D3 (BIND) [PMID 15531890, 15788656]; TBL1X (BIND/BioGRID/HPRD) [PMID 10809664, 10944117, 11931768, 12628926, 15601853, 18202150 and 2 more]; TBL1XR1 (BIND/IntAct/BioGRID/HPRD) [PMID 11931768, 12628926, 14527417, 15601853, 18202150, 21258344 and 4 more]; TBL1Y (IntAct/BioGRID) [PMID 28514442, 33961781]; TBL3 (HPRD) [PMID 17255935]; TBR1 (IntAct/BioGRID) [PMID 35140242]; TBX3 (BIND) [PMID 15531890]; TBXT (IntAct/BioGRID) [PMID 35140242]; TCF12 (IntAct/DIP) [PMID 17572682]; TCN1 (BIND) [PMID 15829968]; TEAD4 (BioGRID) [PMID 25670202].
NCOR1 interacts with TERF2IP (BioGRID) [PMID 34079125]; TFDP1 (DIP) [PMID 17468742]; THAP7 (BioGRID) [PMID 15561719]; THRA (BIND/BioGRID/HPRD) [PMID 7566114, 9804773, 9849963, 11889044, 15131262, 15604093 and 1 more]; THRB (IntAct/BioGRID/HPRD) [PMID 7566114, 9121466, 11903058, 14985366, 15336696, 16464943 and 5 more]; TIPARP (BioGRID) [PMID 35439318]; TLE3 (BioGRID) [PMID 37689310]; TLX1 (IntAct/BioGRID) [PMID 35140242]; TLX2 (IntAct/BioGRID) [PMID 35140242]; TLX3 (IntAct/BioGRID) [PMID 35140242]; TMEFF1 (BIND) [PMID 15729358]; TMEM41B (BIND) [PMID 15829968]; TNC (BIND) [PMID 15729358]; TNIK (IntAct) [PMID 31413325]; TOP3B (BioGRID) [PMID 35748872]; TOPORS (BIND) [PMID 15729358]; TP53 (BioGRID) [PMID 19011633, 24157709, 34795231]; TRIM14 (BioGRID) [PMID 29053956]; TRIM25 (BioGRID) [PMID 29117863]; TRIM28 (IntAct/BioGRID/HPRD) [PMID 11013263, 14761981, 35831314]; TRIM33 (BioGRID) [PMID 14527417, 35831314]; TRIM37 (BioGRID) [PMID 32908313]; TRIM5 (BIND) [PMID 15829968]; TRIM52 (BioGRID) [PMID 33961781]; TRIM6 (BIND) [PMID 15829968].
NCOR1 interacts with TSPAN32 (BIND) [PMID 15829968]; TTF1 (BIND) [PMID 15729358]; TULP3 (IntAct/BioGRID) [PMID 23414517]; TXNRD2 (BioGRID/HPRD) [PMID 11463857, 15598662, 18978041]; UBE2I (BioGRID) [PMID 16421255]; UGT2B17 (IntAct) [PMID 26175416]; USP44 (BioGRID) [PMID 27880911, 32076268]; UVRAG (BIND) [PMID 15829968]; VDR (BioGRID) [PMID 9878542, 10877839, 11124027, 12460926, 19098224]; VIRMA (BioGRID) [PMID 29507755]; WEE1 (BIND) [PMID 15829968]; WNK1 (BIND) [PMID 15531890]; XPA (BIND) [PMID 15729358]; XRCC6 (BioGRID) [PMID 30585729]; YWHAE (IntAct) [PMID 17630505]; YWHAZ (BioGRID) [PMID 17630505]; ZBTB16 (DIP/BioGRID/HPRD) [PMID 9531570, 9824158, 11865059, 16024608, 24821727]; ZBTB33 (BioGRID/HPRD) [PMID 14527417, 36786995]; ZBTB5 (BioGRID) [PMID 19491398]; ZBTB6 (DIP) [PMID 9824158]; ZBTB7A (BioGRID) [PMID 19244234, 20812024, 23658227]; ZMYND11 (IntAct/BioGRID/HPRD) [PMID 10734313]; ZNF276 (BioGRID) [PMID 33961781]; ZPR1 (BIND) [PMID 15829968]; ZRANB1 (BioGRID) [PMID 35944360].
NCOR1 interacts with ZSCAN5A (IntAct/BioGRID) [PMID 28514442, 33961781].
NCOR1 is in a complex with CORO2A (CORUM) [PMID 12628926, 14527417]; GPS2 (CORUM) [PMID 11931768, 12628926, 14527417]; H1-3 (CORUM) [PMID 26663086]; HDAC1 (CORUM) [PMID 10049357, 11013263]; HDAC2 (CORUM) [PMID 11013263]; HDAC3 (CORUM) [PMID 11013263, 11931768, 12628926, 14527417, 26663086]; KDM4A (CORUM) [PMID 14527417]; KIF11 (CORUM) [PMID 14527417]; NCOR2 (CORUM) [PMID 11013263, 26663086]; SAP30 (CORUM) [PMID 11013263]; SF3A1 (CORUM) [PMID 11013263]; SF3B3 (CORUM) [PMID 11013263]; SIN3A (CORUM) [PMID 10049357, 11013263]; SKI (CORUM) [PMID 10049357, 10485843]; SMAD2 (CORUM) [PMID 10485843]; SMAD3 (CORUM) [PMID 10485843]; SMAD4 (CORUM) [PMID 10485843]; SMARCA4 (CORUM) [PMID 11013263]; SMARCB1 (CORUM) [PMID 11013263]; SMARCC1 (CORUM) [PMID 11013263]; SMARCC2 (CORUM) [PMID 11013263]; SRCAP (CORUM) [PMID 11013263]; TBL1X (CORUM) [PMID 11931768, 12628926, 14527417]; TBL1XR1 (CORUM) [PMID 11931768, 12628926, 14527417]; TRIM28 (CORUM) [PMID 11013263].
NCOR1 is in a complex with TRIM33 (CORUM) [PMID 14527417]; ZBTB33 (CORUM) [PMID 14527417].